Organism: Saccharomyces cerevisiae S288C
Source: Alliance of Genome Resources disease annotations
Evidence codes: IEA electronic annotation

Associated genes (1):
- TOP2 (DNA topoisomerase 2): marker via orthology, IEA based on TOP2A (Hsa)

Disease: penile benign neoplasm
Identifier: DOID:11624
Parent terms: is a male reproductive organ benign neoplasm; is a Penile Neoplasms
